Gene list: SC-8410 (HDAC1)
Species: Homo sapiens
Database: Harmonizome dataset NURSA Protein Complexes
Set type: protein complex
Association: protein-protein complex associations by identification of protein in complex recovered using IP-MS
Measurement: protein complex by immuno-precipitation followed by mass spectrometry

Genes (50):
- H2BC3 (H2B clustered histone 3)
- RAB5A (RAB5A, member RAS oncogene family)
- HCFC1 (host cell factor C1)
- HSPA8 (heat shock protein family A (Hsp70) member 8)
- IARS1 (isoleucyl-tRNA synthetase 1)
- GAPDH (glyceraldehyde-3-phosphate dehydrogenase)
- DCD (dermcidin)
- NUMA1 (nuclear mitotic apparatus protein 1)
- NUCLEOLIN (nucleolin multifunctional protein)
- EEF1A1 (eukaryotic translation elongation factor 1 alpha 1)
- NPM1 (nucleophosmin 1)
- TUBB (tubulin beta class I)
- CLTC (clathrin heavy chain)
- TARDBP (TAR DNA binding protein)
- PTBP1 (polypyrimidine tract binding protein 1)
- KCNQ2 (potassium voltage-gated channel subfamily Q member 2)
- APC2 (APC regulator of Wnt signaling pathway 2)
- PRPF19 (pre-mRNA processing factor 19)
- RFC2 (replication factor C subunit 2)
- TOP2A (DNA topoisomerase II alpha)
- TUBA1C (tubulin alpha 1c)
- DIO1 (iodothyronine deiodinase 1)
- ARHGEF25 (Rho guanine nucleotide exchange factor 25)
- HSPA1A (heat shock protein family A (Hsp70) member 1A)
- DDX5 (DEAD-box helicase 5)
- FHL3 (four and a half LIM domains 3)
- SHROOM3 (shroom family member 3)
- RFC5 (replication factor C subunit 5)
- HSPB1 (heat shock protein family B (small) member 1)
- RFC4 (replication factor C subunit 4)
- HSPA5 (heat shock protein family A (Hsp70) member 5)
- RPS4X (ribosomal protein S4 X-linked)
- TUBB4B (tubulin beta 4B class IVb)
- RUVBL1 (RuvB like AAA ATPase 1)
- LMNA (lamin A/C)
- HSP90AB1 (heat shock protein 90 alpha family class B member 1)
- RAD50 (RAD50 double strand break repair protein)
- IRAG2 (inositol 1,4,5-triphosphate receptor associated 2)
- POLDIP3 (DNA polymerase delta interacting protein 3)
- DDB1 (damage specific DNA binding protein 1)
- PCBP1 (poly(rC) binding protein 1)
- RPL7 (ribosomal protein L7)
- GTF2I (general transcription factor IIi)
- RPS3 (ribosomal protein S3)
- RPLP0 (ribosomal protein lateral stalk subunit P0)
- RUVBL2 (RuvB like AAA ATPase 2)
- ACTB (actin beta)
- TUBB3 (tubulin beta 3 class III)
- MATR3 (matrin 3)
- UBR5 (ubiquitin protein ligase E3 component n-recognin 5)
